GO term: CMP-N-acetylneuraminate transmembrane transport
Species: Canis lupus familiaris
Database: Gene Ontology annotations
Description: The directed movement of CMP-N-acetylneuraminate into, out of or within a cell, or between cells, by means of some agent such as a transporter or pore.
Identifier: GO:0015782
Parent terms: is a pyrimidine nucleotide-sugar transmembrane transport
Aspect: biological process
Evidence codes: IBA biological aspect of ancestor; IEA electronic annotation

Genes annotated directly (1):
- SLC35A1 (solute carrier family 35 member A1): involved in, IBA; IEA
